Organism: Gallus gallus
Source: Gene Ontology annotations
Aspect: biological process
Evidence codes: IBA biological aspect of ancestor

Genes annotated directly (1):
- MZT1 (mitotic spindle organizing protein 1): involved in, IBA

GO term: microtubule nucleation by interphase microtubule organizing center
The 'de novo' formation of a microtubule by the interphase microtubule organizing center during interphase, the stage of cell cycle between successive rounds of chromosome segregation.
Identifier: GO:0051415
Synonyms: IMTOC-mediated microtubule nucleation during interphase; interphase microtubule nucleation by interphase microtubule organising centre; interphase microtubule nucleation by interphase microtubule organizing center; interphase microtubule organizing center-mediated microtubule nucleation during interphase; microtubule nucleation during interphase by IMTOC; microtubule nucleation during interphase by interphase microtubule organizing center
Parent terms: is a microtubule nucleation by microtubule organizing center
